Organism: Mus musculus
Source: miEAA, GO Annotations indirect mature

microRNAs (6):
mmu-miR-124-3p, mmu-miR-146a-5p, mmu-miR-1a-3p, mmu-miR-23b-3p, mmu-miR-7b-5p, mmu-miR-9-5p

microRNA set: Cajal-Retzius cell differentiation (GO:0021870)
